Disease: Spinocerebellar Ataxia Type 1
Species: Homo sapiens
Database: DisGeNET, all sources
UMLS: C0752120
Class: Disease or Syndrome

Score 0.3 or more (34):
ATXN1 ATXN2 CACNA1A GRM1 ATXN7 RBM17 ATXN1L FOXC1 GFI1 GRID2 MME PPP2R2B PRKCG SPTBN2 TRPC3 CACNA1G RUBCN STUB1 NOP56 AFG3L2 CIC TDP2 WWOX ANO10 CWF19L1
SNX14 SCYL1 ELOVL5 UBA5 TTBK2 VWA3B SYT14 TGM6 CCDC88C

Score 0.1 to 0.3 (2):
LY6E ATXN3

Score below 0.1, mostly text-mined (66):
- AR (androgen receptor)
- CAT (catalase)
- ANP32A (acidic nuclear phosphoprotein 32 family member A)
- PDYN (prodynorphin)
- ATN1 (atrophin 1)
- FXN (frataxin)
- GLO1 (glyoxalase I)
- HLA-A (major histocompatibility complex, class I, A)
- S100B (S100 calcium binding protein B)
- VEGFA (vascular endothelial growth factor A)
- PQBP1 (polyglutamine binding protein 1)
- ATOX1 (antioxidant 1 copper chaperone)
- BDNF (brain derived neurotrophic factor)
- CASP3 (caspase 3)
- CREBBP (CREB binding lysine acetyltransferase)
- CSF1R (colony stimulating factor 1 receptor)
- DNMT1 (DNA methyltransferase 1)
- EDN1 (endothelin 1)
- EIF4E (eukaryotic translation initiation factor 4E)
- EPHA3 (EPH receptor A3)
- ESRRB (estrogen related receptor beta)
- ETV6 (ETS variant transcription factor 6)
- MTOR (mechanistic target of rapamycin kinase)
- FMR1 (fragile X messenger ribonucleoprotein 1)
- AFF2 (ALF transcription elongation factor 2)
- FUS (FUS DNA/RNA binding protein)
- GAPDH (glyceraldehyde-3-phosphate dehydrogenase)
- GTF2H1 (general transcription factor IIH subunit 1)
- HTT (huntingtin)
- HLA-DPB1 (major histocompatibility complex, class II, DP beta 1)
- HMGB1 (high mobility group box 1)
- HSF1 (heat shock transcription factor 1)
- HSP90AA1 (heat shock protein 90 alpha family class A member 1)
- IVL (involucrin)
- PAK1 (p21 (RAC1) activated kinase 1)
- PML (PML nuclear body scaffold)
- PTPA (protein phosphatase 2 phosphatase activator)
- OPN1LW (opsin 1, long wave sensitive)
- RPA1 (replication protein A1)
- SLC1A3 (solute carrier family 1 member 3)
- SNRNP70 (small nuclear ribonucleoprotein U1 subunit 70)
- TGM2 (transglutaminase 2)
- TNF (tumor necrosis factor)
- TTR (transthyretin)
- TXNRD1 (thioredoxin reductase 1)
- UBE2E1 (ubiquitin conjugating enzyme E2 E1)
- UBE3A (ubiquitin protein ligase E3A)
- COIL (coilin)
- HSD17B6 (hydroxysteroid 17-beta dehydrogenase 6)
- HDAC3 (histone deacetylase 3)
- SQSTM1 (sequestosome 1)
- RPS6KA5 (ribosomal protein S6 kinase A5)
- PUM1 (pumilio RNA binding family member 1)
- KAT5 (lysine acetyltransferase 5)
- KHDRBS1 (KH RNA binding domain containing, signal transduction associated 1)
- PMPCA (peptidase, mitochondrial processing subunit alpha)
- SYNE1 (spectrin repeat containing nuclear envelope protein 1)
- NUP62 (nucleoporin 62)
- DCTN4 (dynactin subunit 4)
- NLK (nemo like kinase)
- PAG1 (phosphoprotein membrane anchor with glycosphingolipid microdomains 1)
- EPCIP (exosomal polycystin 1 interacting protein)
- PCBP4 (poly(rC) binding protein 4)
- PCP2 (Purkinje cell protein 2)
- DRC5 (dynein regulatory complex subunit 5)
- MIR144 (microRNA 144)
